high-density lipoprotein particle receptor activity
Macaca mulatta, Gene Ontology annotations

Combining with a high-density lipoprotein particle and delivering the high-density lipoprotein into the cell via endocytosis.

Identifier: GO:0070506
Synonyms: HDL receptor; high-density lipoprotein receptor activity
Parent terms: is a lipoprotein particle receptor activity
Aspect: molecular function
Evidence codes: IBA biological aspect of ancestor; IEA electronic annotation

Genes annotated directly (2):
- ILDR1 (immunoglobulin like domain containing receptor 1): enables, IBA; IEA
- SCARB1 (scavenger receptor class B member 1): enables, IEA
